Organism: Homo sapiens
Source: miEAA, GO Annotations indirect mature

microRNAs (427):
hsa-let-7a-5p, hsa-let-7b-5p, hsa-let-7c-5p, hsa-let-7d-5p, hsa-let-7e-5p, hsa-let-7f-5p, hsa-let-7g-5p, hsa-let-7i-5p, hsa-miR-1-3p, hsa-miR-106b-5p, hsa-miR-10a-5p, hsa-miR-10b-3p, hsa-miR-10b-5p, hsa-miR-1180-3p, hsa-miR-122-5p, hsa-miR-1224-5p, hsa-miR-1226-5p, hsa-miR-1228-3p, hsa-miR-124-3p, hsa-miR-1249-5p, hsa-miR-1252-5p, hsa-miR-1257, hsa-miR-125a-5p, hsa-miR-125b-5p, hsa-miR-1273h-5p,
hsa-miR-1277-5p, hsa-miR-128-3p, hsa-miR-1283, hsa-miR-1285-3p, hsa-miR-1288-5p, hsa-miR-1289, hsa-miR-129-5p, hsa-miR-1292-5p, hsa-miR-1298-3p, hsa-miR-130a-3p, hsa-miR-130b-3p, hsa-miR-1321, hsa-miR-135b-3p, hsa-miR-139-5p, hsa-miR-140-3p, hsa-miR-143-3p, hsa-miR-148a-3p, hsa-miR-148b-3p, hsa-miR-149-3p, hsa-miR-149-5p, hsa-miR-150-5p, hsa-miR-151a-5p, hsa-miR-151b, hsa-miR-152-3p, hsa-miR-1537-3p,
hsa-miR-155-5p, hsa-miR-17-5p, hsa-miR-182-5p, hsa-miR-183-5p, hsa-miR-184, hsa-miR-186-3p, hsa-miR-186-5p, hsa-miR-18a-5p, hsa-miR-190a-3p, hsa-miR-191-5p, hsa-miR-1914-3p, hsa-miR-192-5p, hsa-miR-194-3p, hsa-miR-196a-5p, hsa-miR-196b-5p, hsa-miR-197-3p, hsa-miR-198, hsa-miR-19a-3p, hsa-miR-19b-3p, hsa-miR-203a-3p, hsa-miR-204-3p, hsa-miR-204-5p, hsa-miR-205-5p, hsa-miR-206, hsa-miR-208a-3p,
hsa-miR-208b-3p, hsa-miR-20a-5p, hsa-miR-20b-5p, hsa-miR-211-3p, hsa-miR-214-3p, hsa-miR-216a-3p, hsa-miR-218-1-3p, hsa-miR-222-3p, hsa-miR-2278, hsa-miR-2355-3p, hsa-miR-2355-5p, hsa-miR-24-3p, hsa-miR-2467-3p, hsa-miR-25-3p, hsa-miR-27a-3p, hsa-miR-27b-3p, hsa-miR-29a-3p, hsa-miR-29b-3p, hsa-miR-29c-3p, hsa-miR-301a-3p, hsa-miR-301b-3p, hsa-miR-302f, hsa-miR-3064-3p, hsa-miR-3065-5p, hsa-miR-30b-3p,
hsa-miR-30c-1-3p, hsa-miR-30c-2-3p, hsa-miR-3122, hsa-miR-3126-5p, hsa-miR-3144-5p, hsa-miR-3152-5p, hsa-miR-3160-3p, hsa-miR-3179, hsa-miR-3183, hsa-miR-3184-5p, hsa-miR-3185, hsa-miR-3187-5p, hsa-miR-3190-5p, hsa-miR-3191-3p, hsa-miR-3192-5p, hsa-miR-3194-5p, hsa-miR-3198, hsa-miR-3202, hsa-miR-323b-5p, hsa-miR-328-3p, hsa-miR-329-3p, hsa-miR-335-3p, hsa-miR-335-5p, hsa-miR-339-5p, hsa-miR-342-5p,
hsa-miR-3529-3p, hsa-miR-3606-5p, hsa-miR-3613-3p, hsa-miR-3617-5p, hsa-miR-362-3p, hsa-miR-3622a-5p, hsa-miR-3622b-5p, hsa-miR-3649, hsa-miR-3652, hsa-miR-365a-5p, hsa-miR-365b-5p, hsa-miR-3660, hsa-miR-3662, hsa-miR-3666, hsa-miR-3667-3p, hsa-miR-3677-5p, hsa-miR-3681-3p, hsa-miR-3689a-3p, hsa-miR-3689b-3p, hsa-miR-3689c, hsa-miR-3692-3p, hsa-miR-3714, hsa-miR-371a-5p, hsa-miR-371b-5p, hsa-miR-372-5p,
hsa-miR-373-5p, hsa-miR-376a-5p, hsa-miR-382-3p, hsa-miR-3909, hsa-miR-3913-5p, hsa-miR-3915, hsa-miR-3918, hsa-miR-3925-3p, hsa-miR-3926, hsa-miR-3928-3p, hsa-miR-3936, hsa-miR-3941, hsa-miR-3942-3p, hsa-miR-410-5p, hsa-miR-423-5p, hsa-miR-4252, hsa-miR-4257, hsa-miR-4261, hsa-miR-4266, hsa-miR-4294, hsa-miR-4295, hsa-miR-4309, hsa-miR-431-5p, hsa-miR-4310, hsa-miR-4314,
hsa-miR-4421, hsa-miR-4430, hsa-miR-4433a-3p, hsa-miR-4434, hsa-miR-4446-5p, hsa-miR-4450, hsa-miR-4453, hsa-miR-4458, hsa-miR-4468, hsa-miR-4471, hsa-miR-4476, hsa-miR-4487, hsa-miR-4493, hsa-miR-4496, hsa-miR-4500, hsa-miR-450a-1-3p, hsa-miR-4510, hsa-miR-4516, hsa-miR-4519, hsa-miR-4526, hsa-miR-4533, hsa-miR-4534, hsa-miR-4538, hsa-miR-454-3p, hsa-miR-4635,
hsa-miR-4640-3p, hsa-miR-4643, hsa-miR-4646-5p, hsa-miR-4651, hsa-miR-4652-5p, hsa-miR-4661-3p, hsa-miR-4662a-5p, hsa-miR-4663, hsa-miR-4664-5p, hsa-miR-4667-5p, hsa-miR-4668-3p, hsa-miR-4668-5p, hsa-miR-4683, hsa-miR-4684-5p, hsa-miR-4685-5p, hsa-miR-4689, hsa-miR-4691-3p, hsa-miR-4693-3p, hsa-miR-4698, hsa-miR-4700-3p, hsa-miR-4700-5p, hsa-miR-4706, hsa-miR-4708-5p, hsa-miR-4716-3p, hsa-miR-4723-3p,
hsa-miR-4723-5p, hsa-miR-4728-5p, hsa-miR-4733-3p, hsa-miR-4739, hsa-miR-4742-3p, hsa-miR-4749-5p, hsa-miR-4751, hsa-miR-4755-5p, hsa-miR-4756-5p, hsa-miR-4761-5p, hsa-miR-4766-5p, hsa-miR-4767, hsa-miR-4768-3p, hsa-miR-4770, hsa-miR-4774-3p, hsa-miR-4778-3p, hsa-miR-4779, hsa-miR-4786-5p, hsa-miR-4789-5p, hsa-miR-4793-3p, hsa-miR-4797-3p, hsa-miR-488-3p, hsa-miR-490-5p, hsa-miR-491-5p, hsa-miR-494-3p,
hsa-miR-494-5p, hsa-miR-499a-5p, hsa-miR-5003-3p, hsa-miR-5004-5p, hsa-miR-5006-3p, hsa-miR-500a-5p, hsa-miR-5011-5p, hsa-miR-508-3p, hsa-miR-508-5p, hsa-miR-510-3p, hsa-miR-5100, hsa-miR-511-3p, hsa-miR-513a-5p, hsa-miR-513b-3p, hsa-miR-5186, hsa-miR-5189-5p, hsa-miR-5191, hsa-miR-5194, hsa-miR-519d-3p, hsa-miR-520d-5p, hsa-miR-524-5p, hsa-miR-526b-5p, hsa-miR-545-5p, hsa-miR-548ac, hsa-miR-548at-3p,
hsa-miR-548ay-3p, hsa-miR-548bb-3p, hsa-miR-548c-3p, hsa-miR-548d-3p, hsa-miR-548h-3p, hsa-miR-548s, hsa-miR-548u, hsa-miR-548z, hsa-miR-5579-3p, hsa-miR-558, hsa-miR-5580-3p, hsa-miR-5584-5p, hsa-miR-564, hsa-miR-5693, hsa-miR-5698, hsa-miR-5699-3p, hsa-miR-5703, hsa-miR-574-5p, hsa-miR-593-3p, hsa-miR-603, hsa-miR-6073, hsa-miR-6079, hsa-miR-608, hsa-miR-6088, hsa-miR-6089,
hsa-miR-609, hsa-miR-6090, hsa-miR-612, hsa-miR-6127, hsa-miR-6129, hsa-miR-613, hsa-miR-6130, hsa-miR-6133, hsa-miR-615-3p, hsa-miR-616-5p, hsa-miR-619-5p, hsa-miR-637, hsa-miR-641, hsa-miR-6502-3p, hsa-miR-6505-5p, hsa-miR-6506-5p, hsa-miR-6507-5p, hsa-miR-651-3p, hsa-miR-6512-3p, hsa-miR-6513-5p, hsa-miR-6514-5p, hsa-miR-661, hsa-miR-670-5p, hsa-miR-671-5p, hsa-miR-6716-5p,
hsa-miR-6719-3p, hsa-miR-6720-5p, hsa-miR-6721-5p, hsa-miR-6730-3p, hsa-miR-6731-5p, hsa-miR-6732-3p, hsa-miR-6734-3p, hsa-miR-6734-5p, hsa-miR-6737-5p, hsa-miR-6738-5p, hsa-miR-6742-5p, hsa-miR-6746-5p, hsa-miR-6747-5p, hsa-miR-6748-3p, hsa-miR-6749-3p, hsa-miR-6753-5p, hsa-miR-6755-5p, hsa-miR-6756-5p, hsa-miR-676-3p, hsa-miR-6766-5p, hsa-miR-6769b-3p, hsa-miR-6779-5p, hsa-miR-6780a-3p, hsa-miR-6780a-5p, hsa-miR-6782-5p,
hsa-miR-6785-5p, hsa-miR-6788-5p, hsa-miR-6794-5p, hsa-miR-6797-5p, hsa-miR-6799-5p, hsa-miR-6800-3p, hsa-miR-6804-5p, hsa-miR-6807-5p, hsa-miR-6810-5p, hsa-miR-6812-5p, hsa-miR-6817-3p, hsa-miR-6818-3p, hsa-miR-6818-5p, hsa-miR-6819-5p, hsa-miR-6821-3p, hsa-miR-6825-5p, hsa-miR-6828-5p, hsa-miR-6834-5p, hsa-miR-6836-3p, hsa-miR-6837-5p, hsa-miR-6838-3p, hsa-miR-6845-3p, hsa-miR-6849-3p, hsa-miR-6852-3p, hsa-miR-6857-5p,
hsa-miR-6858-3p, hsa-miR-6858-5p, hsa-miR-6860, hsa-miR-6861-3p, hsa-miR-6867-5p, hsa-miR-6868-3p, hsa-miR-6870-5p, hsa-miR-6873-5p, hsa-miR-6875-5p, hsa-miR-6876-5p, hsa-miR-6878-5p, hsa-miR-6881-3p, hsa-miR-6883-5p, hsa-miR-6888-5p, hsa-miR-6895-3p, hsa-miR-7-1-3p, hsa-miR-7-2-3p, hsa-miR-7-5p, hsa-miR-7106-5p, hsa-miR-7111-3p, hsa-miR-7111-5p, hsa-miR-7113-5p, hsa-miR-7151-5p, hsa-miR-7153-3p, hsa-miR-7155-5p,
hsa-miR-7157-5p, hsa-miR-7160-5p, hsa-miR-7161-5p, hsa-miR-744-5p, hsa-miR-758-5p, hsa-miR-766-3p, hsa-miR-766-5p, hsa-miR-769-5p, hsa-miR-7703, hsa-miR-802, hsa-miR-8055, hsa-miR-8059, hsa-miR-8063, hsa-miR-8077, hsa-miR-8082, hsa-miR-8083, hsa-miR-8085, hsa-miR-8087, hsa-miR-8089, hsa-miR-8485, hsa-miR-887-5p, hsa-miR-92a-2-5p, hsa-miR-92a-3p, hsa-miR-93-5p, hsa-miR-939-3p,
hsa-miR-96-5p, hsa-miR-98-5p

microRNA set: filopodium assembly (GO:0046847)
